Organism: Candida albicans SC5314
Source: Gene Ontology annotations
Aspect: molecular function
Evidence codes: IMP mutant phenotype

Genes annotated directly (1):
- PHO112 (Pho112p): enables, IMP PMID:29216308

GO term: inositol hexakisphosphate 4-phosphatase activity
Catalysis of the reaction: myo-inositol hexakisphosphate + H2O = 1-myo-inositol 1,2,3,4,5-pentakisphosphate + phosphate.
Identifier: GO:0008707
Synonyms: 4-phytase activity; 6-phytase activity
Parent terms: is a inositol hexakisphosphate phosphatase activity
